complement component C3a binding (GO:0001850)
Homo sapiens, miEAA, GO Annotations indirect mature

microRNAs (4):
hsa-miR-26a-5p, hsa-miR-27a-3p, hsa-miR-27b-3p, hsa-miR-484
